Gene list: activators
Species: Homo sapiens
Database: Harmonizome dataset GeneRIF Biological Term Annotations
Set type: biological term
Association: gene-biological term associations from literature-supported statements describing functions of genes
Measurement: association by literature curation

Genes (207):
ABCA1, ABCA12, ABCG2, ACTA2, ADAM17, ADRB2, AHR, AKT1, ANGPT2, APOA5, AQP3, AR, ARHGEF18, ASNS, ATM, AURKA, BAX, BCL2L1, BMAL1, C3, CA5A, CA5B, CAPN10, CASP6, CASP7,
CCL2, CCND1, CD36, CDK5, CDK5R1, CDK5R2, CEACAM1, CFLAR, CFTR, CHEK2, CLOCK, CNKSR1, COL1A1, CREB1, CREM, CXCL8, CYP7A1, DVL3, DYNC1H1, DYNLL1, EGFR, ELAVL1, ELL2, ESR1, ETS1,
F10, F2RL1, F7, FAS, FGA, FGF2, FGF21, FGFR1, FHL5, FIZ1, FLT1, FNDC5, FOS, FOXM1, FOXO3, GFI1B, GH1, GPR119, GUCY1A1, GUCY2D, HABP2, HDL3, HGF, HIF1A, HLA-B,
HNF4A, HRAS, HRK, HSD11B2, IFI16, IFNG, IGFBP3, IL10, IL1B, IL22, IL6, ITGAV, JUN, KCNIP3, KCNN3, KEAP1, KLK3, LIF, LTB, MAFF, MAPK1, MAPK14, MAPK3, MAPK7, MAPKAPK3,
MCL1, MCOLN2, MEF2A, MEF2D, MET, MMP1, MMP13, MMP2, MMP9, MOGS, MTOR, MYCN, NCAM1, NCKIPSD, NCOA2, NDFIP1, NDFIP2, NFE2, NFE2L2, NFKB1, NLRP3, NOS3, NOSTRIN, NOX1, NOX3,
NOX4, NR1H4, NR1I2, NR3C1, NR5A1, OXSR1, PECAM1, PIK3CA, PKM, PLAT, PLAU, PLG, PLK4, PPARA, PPARD, PPARG, PPARGC1A, PPRC1, PRKAA1, PRKAB1, PRKCD, PRKCI, PRKCZ, PRKG1, PRNP,
PROC, PTEN, PTGS2, PTPN2, PURA, PURB, RAC1, RASSF1, RELA, RETN, RNASEL, RORA, RYR1, SELENOP, SERPINE1, SFTPB, SLC36A1, SLC3A1, SLC9A1, SLC9A3, SMN1, SMN2, SNCA, SOAT1, SOAT2,
SP1, SP3, SPP1, STAT1, STAT2, STAT3, STK11, STK39, SULT1C2, SULT1C3, TBXA2R, TFEC, TIMP1, TNFSF10, TP53, TRAF3IP2, TRPA1, TRPC4, TRPC5, TRPV1, TRPV4, UCN, UCN2, UCN3, UCP3,
UGT1A1, USP22, UTRN, VEGFA, VEGFD, WNK1, ZBTB7B
